Organism: Mus musculus
Source: CellMarker 2.0
Tissue: Sebaceous gland
Condition: normal

Marker genes (2):
- Lgr6 (leucine-rich repeat-containing G protein-coupled receptor 6): experiment (PMID 34358453)
- Lrig1 (leucine-rich repeats and immunoglobulin-like domains 1): experiment (PMID 34358453)

Cell type: Stem cell, Sebaceous gland
Cell Ontology: CL:0000034
Papers: Troy/Tnfrsf19 marks epidermal cells that govern interfollicular epidermal renewal and cornification. Stem cell reports 2021 (PMID 34358453)
